Organism: Homo sapiens
Source: Human Phenotype Ontology gene annotations

Genes with this phenotype in their diseases (7):
- TUBB2A (tubulin beta 2A class IIa): complex cortical dysplasia with other brain malformations 5 (OMIM:615763, 1/2)
- ABCC9 (ATP binding cassette subfamily C member 9): hypertrichotic osteochondrodysplasia Cantu type (OMIM:239850)
- ZIC1 (Zic family zinc finger 1): Isolated Dandy-Walker malformation (ORPHA:217, frequent)
- MBD5 (methyl-CpG binding domain protein 5): intellectual developmental disorder, autosomal dominant 1 (OMIM:156200, 1/2)
- EXOC3L2 (exocyst complex component 3 like 2): brain malformation renal syndrome (OMIM:620943, 2/2)
- CAMSAP1 (calmodulin regulated spectrin associated protein 1): cortical dysplasia, complex, with other brain malformations 12 (OMIM:620316, 2/7)
- ZIC4 (Zic family zinc finger 4): Isolated Dandy-Walker malformation (ORPHA:217, frequent)

Further genes annotated to more specific terms (210):
ACADVL, AFF3, AHDC1, ALDH18A1, ALDH7A1, ALG3, AMOTL1, AP1S2, APC2, ARID1A, ARID1B, ARID2, ARMC9, ASXL1, ATP6V0A2, ATP6V1A, ATP6V1B2, ATP6V1E1, B3GALNT2, B4GALT1, B4GAT1, B9D1, B9D2, BANF1, BCOR,
BLTP1, BORCS8, BRF1, BUB1, BUB1B, BUB3, C2CD3, CC2D2A, CCDC22, CDC42, CDH2, CDKN1C, CEP120, CEP290, CEP57, CHD7, CLP1, CNOT3, COG1, COG8, COL4A1, CPLANE1, CPT2, CRPPA, CSF1R,
CSPP1, CTU2, DAG1, DDX3X, DENND5A, DHCR7, DOK7, DPF2, DPH1, DPH2, DPH5, DPYSL5, DYNC2H1, DYNC2I1, DYNC2I2, DYRK1A, EBF3, EBP, EDEM3, EIF4A2, ESCO2, EVC, EVC2, EXOSC8, FAR1,
FBXL4, FBXO28, FDXR, FGFR1, FKRP, FKTN, FLNB, FLVCR2, FOXC1, FTO, GeneID:105259599, GJB2, GJB6, GLDN, GLI3, GPC3, GPC4, GTF3C3, GTPBP2, HRAS, HYLS1, IFT80, IGF2, IL6ST, INPP4A,
KATNB1, KCNQ1, KCNQ1OT1, KIAA0586, KIF21A, KIF5A, KIF7, KRAS, LARGE1, MAB21L1, MAGEL2, MAN2B1, MAPKAPK5, MDGA2, MID1, MKS1, MTM1, MUSK, MYOD1, NAV3, NDUFC2, NEK8, NFU1, NPHP3, NRAS,
NSD1, NUP88, OFD1, OPHN1, PACS2, PGAP2, PHGDH, PI4K2A, PIEZO2, PIGN, PIGU, PITX1, PLCH1, PLG, PLPBP, PMM2, PMPCA, POGZ, POLR1A, POLR2A, POLR3A, POMGNT1, POMGNT2, POMK, POMT1,
POMT2, PPP1CB, PPP2R5C, PRX, PTBP1, RAB18, RAC1, RAPSN, RBMX, RCC1, RNF113A, RNU12, RNU4-2, RNU5B-1, RPGRIP1, RPGRIP1L, RPS6KC1, RXYLT1, SEMA3E, SH2B1, SH3PXD2B, SLC18A3, SLC31A1, SLC35A2, SLC5A6,
SMARCA4, SMARCB1, SMARCC2, SMARCD1, SMARCE1, SMG9, SOX11, SOX4, SRPK3, SUFU, TBC1D24, TBC1D32, TBCK, TCTN1, TCTN2, TCTN3, TIMMDC1, TMEM107, TMEM138, TMEM216, TMEM231, TMEM237, TMEM67, TRIP13, TUBA1A,
TUBB, TXNDC15, USP9X, VPS35L, VPS51, VRK1, WASHC5, WDR35, WDR73, WDR81

Phenotype: Enlarged posterior fossa
Abnormal increased size of the posterior cranial fossa.
Identifier: HP:0005445
Synonyms: Widened posterior fossa
Parent terms: is a Abnormal posterior cranial fossa morphology
Child terms with annotated genes: Dandy-Walker malformation (150); Enlarged cisterna magna (77)
